Esophageal Atresia
Homo sapiens, Enrichr library DisGeNET

Set type: genes associated with a disease
Resource: https://www.disgenet.org

Genes (34):
- FANCA (FA complementation group A)
- MID1 (midline 1)
- PLEC (plectin)
- SHH (sonic hedgehog signaling molecule)
- RAD51C (RAD51 paralog C)
- MYCN (MYCN proto-oncogene, bHLH transcription factor)
- TEF (TEF transcription factor, PAR bZIP family member)
- FANCF (FA complementation group F)
- FANCC (FA complementation group C)
- BRIP1 (BRCA1 interacting DNA helicase 1)
- ITGB4 (integrin subunit beta 4)
- FANCI (FA complementation group I)
- RMRP (RNA component of mitochondrial RNA processing endoribonuclease)
- FANCG (FA complementation group G)
- SOX2 (SRY-box transcription factor 2)
- FANCM (FA complementation group M)
- SEMA3E (semaphorin 3E)
- FANCB (FA complementation group B)
- ITGA6 (integrin subunit alpha 6)
- ERCC4 (ERCC excision repair 4, endonuclease catalytic subunit)
- PALB2 (partner and localizer of BRCA2)
- FGFR2 (fibroblast growth factor receptor 2)
- GLI3 (GLI family zinc finger 3)
- BRCA2 (BRCA2 DNA repair associated)
- FANCL (FA complementation group L)
- HOXD13 (homeobox D13)
- SIX6 (SIX homeobox 6)
- FANCE (FA complementation group E)
- SLX4 (SLX4 structure-specific endonuclease subunit)
- FANCD2 (FA complementation group D2)
- CHD7 (chromodomain helicase DNA binding protein 7)
- VEGFA (vascular endothelial growth factor A)
- PTEN (phosphatase and tensin homolog)
- EFTUD2 (elongation factor Tu GTP binding domain containing 2)
